Organism: Mus musculus
Source: MSigDB 2026.2.Mm, GO molecular function

Members (10):
Aldoa, Aldoart2, Aldob, Aldoc, Armt1, Dera, Hacl1, Sgpl1, Shmt1, Shmt2

Gene set: GOMF_ALDEHYDE_LYASE_ACTIVITY
aldehyde-lyase activity
Exact source: GO:0016832
